MP_ABNORMAL_BRAIN_WAVE_PATTERN
Mus musculus, MSigDB 2026.2.Mm, Mammalian Phenotype Ontology

any anomaly in the standard pattern of rhythmic and rapid fluctuation of electrical potential between parts of the brain, often visualized on an electroencephalogram (EEG); the pattern is often measured to diagnose neurological conditions such as seizure disorders (epilepsy)

Exact source: MP:0004994

Members (70):
Slc17a8 Cacna1a Slc2a3 Sik3 Npas2 Gnao1 Gad1 Gabbr2 Trpm2 Ube3a Ryr2 Bsn Sstr2 Hivep2 Gjd2 Mecp2 Chrna4 Sstr1 Scn10a Foxo6 Gabrb3 Scn1a Cacng2 Git1 Lrrc4b
Kcnc2 Elavl3 Kdm1a Arx Gabrg2 Hnrnpu Hnrnph2 Kcna1 Lgi1 S1pr2 Slc2a1 Nalcn Ap3d1 mt-Nd6 Arhgef9 Cacna1i Lamp5 Slc9a9 Scamp5 Pcmt1 Per2 Rai1 Echs1 Aldh5a1 Shank3
Cntnap2 Senp2 Dnm1 Cacna2d2 Chrm3 Elfn1 Nacc1 Snap91 Per1 Neurod1 Per3 Scn1b Cstb Nos2 Nos1 Pcdh19 Frrs1l Cacnb4 Epm2a Kcna2
